decreased vasodilation
Rattus norvegicus, Rat Genome Database, Mammalian Phenotype annotations

less than the expected or normal widening of the lumen of the blood vessels

Identifier: MP:0005591
Synonyms: reduced vasodilation
Parent terms: is a abnormal vasodilation

Genes whose perturbation gives this phenotype (4):
- Kcnk3 (potassium two pore domain channel subfamily K member 3): PMID:31347976
- Mir29b1 (microRNA 29b-1): PMID:29374012
- Nfe2l2 (NFE2 like bZIP transcription factor 2): PMID:26637559
- Sod3 (superoxide dismutase 3): PMID:24322611
